Organism: Sus scrofa
Source: Gene Ontology annotations
Aspect: molecular function
Evidence codes: IBA biological aspect of ancestor; IEA electronic annotation

Genes annotated directly (3):
- PON3 (paraoxonase 3): enables, IEA
- PON1 (paraoxonase 1): enables, IEA; IBA
- PON2 (paraoxonase 2): enables, IEA; IBA

GO term: acyl-L-homoserine-lactone lactonohydrolase activity
Catalysis of the reaction: H2O + an N-acyl-L-homoserine lactone = H+ + an N-acyl-L-homoserine.
Identifier: GO:0102007
Parent terms: is a lactonohydrolase activity
